GO term: phosphatidylinositol 3-kinase activator activity
Species: Rattus norvegicus
Database: Gene Ontology annotations
Description: Binds to and increases the activity of a phosphatidylinositol 3-kinase (PI3K).
Identifier: GO:0141038
Parent terms: is a phosphatidylinositol 3-kinase regulator activity
Aspect: molecular function
Evidence codes: IEA electronic annotation; ISO sequence orthology

Genes annotated directly (5):
- Irs1 (insulin receptor substrate 1): enables, ISO
- Irs2 (insulin receptor substrate 2): enables, IEA; ISO
- Lyn (LYN proto-oncogene, Src family tyrosine kinase): enables, ISO
- Prkd1 (protein kinase D1): enables, IEA; ISO
- Sh3glb1 (SH3 domain -containing GRB2-like endophilin B1): enables, ISO
